Organism: Caenorhabditis elegans
Source: WormEnrichr library GO Biological Process AutoRIF Predicted zscore
Set type: genes predicted for the term from their co-expression with genes already linked to it

Genes (200):
aat-5 abts-3 acy-2 aex-3 aexr-3 amt-3 apt-9 arcp-1 atln-2 bug-1 C03H5.6 C26D10.6 cab-1 cal-4 camt-1 ccb-1 cdka-1 cest-19 cfi-1 cha-1 che-12 ckr-2 clh-2 clip-1 cmk-1
cpna-5 daf-37 daf-5 dgk-1 dgk-3 dgk-5 DH11.5 dmsr-1 dmsr-8 dop-1 dop-2 dop-5 dyn-1 eat-4 egl-10 egl-19 egl-2 egl-21 egl-8 exp-2 F10E7.9 F19C6.3 F20D6.8 F21D12.3 F28E10.1
F32B5.7 F54C9.7 F54G2.1 F57C7.4 flp-1 flp-9 fmil-1 frm-3 frm-8 frpr-9 gar-1 gar-2 gbb-1 gbb-2 glb-24 glb-25 glc-3 glr-5 gpa-7 gpcp-1 grk-2 H01G02.3 H10E21.5 hif-1 ida-1
ilcr-1 inx-1 jip-1 jnk-1 jph-1 K05F1.6 kcc-2 kcnl-1 kcnl-3 kin-1 klp-4 kvs-3 lec-3 lev-10 lgc-39 lgc-56 lge-1 lim-9 lin-14 M03C11.1 madd-4 marc-5 mec-1 mfsd-6 mgl-2
mgl-3 mig-39 mpz-1 nca-2 ncx-4 nep-11 nep-21 nep-26 nhr-1 nhr-157 nlp-13 nlp-14 nlp-8 npr-16 npr-2 npr-3 nrsn-1 nrx-1 nssp-70 olrn-1 pde-1 pde-3 pde-4 pdf-1 pdfr-1
pef-1 pghm-1 pitp-1 plc-1 pll-1 prhg-1 ptl-1 ptp-3 qui-1 rab-3 rbf-1 rga-6 rgs-6 rhgf-1 rimb-1 rpy-1 sad-1 sbt-1 scd-2 seb-3 shk-1 shl-1 sipa-1 slo-1 slo-2
snt-4 sol-1 srsy-2 sul-2 syd-1 T12A7.2 T28D6.5 tag-180 tax-6 tba-5 tbc-16 tbc-8 tmc-1 tom-1 tpa-1 trk-1 trp-1 trp-2 twk-17 twk-2 tyra-3 ubc-17 unc-1 unc-10 unc-103
unc-104 unc-13 unc-14 unc-16 unc-18 unc-2 unc-25 unc-31 unc-36 unc-41 unc-43 unc-58 unc-7 unc-73 unc-77 unc-79 unc-80 unc-9 VM106R.1 W05H12.1 xbx-5 Y54G2A.26 Y73F8A.5 ZC581.9 ZK265.7

Set: response to calcium ion (GO:0051592)
